# rno-miR-501-3p

Organism: Rattus norvegicus
Source: miRDB v6.0
Method: targets predicted by MirTarget, scored from 50 to 100; a score above 80 is most likely real

Predicted targets, score 80 to 90 (20):
Adamts3, Arpp21, Gan, Hycc2, Jade1, Kbtbd2, Kctd9, Larp4b, Ldha, Mycn, Mynn, Ndp, Osbpl8, Prpf18, Samd12, Sema3c, Sepsecs, Snx13, Wdr48, Zmym4

Predicted targets, score 90 to 100 (8):
Blzf1, Cbll1, Csde1, Hoxd10, Idi1, Nap1l5, Ppp1r3a, Rbms1

Transcript models since retired from RefSeq, score 80 or more (1):
- NM_001107027
